Organism: Mus musculus
Source: Gene Ontology annotations
Aspect: biological process
Evidence codes: IMP mutant phenotype

Genes annotated directly (2):
- Cyp26b1 (cytochrome P450, family 26, subfamily b, polypeptide 1): involved in, IMP PMID:18816858
- Tbx1 (T-box 1): involved in, IMP PMID:18816858

GO term: positive regulation of tongue muscle cell differentiation
Any process that activates or increases the frequency, rate or extent of tongue muscle cell differentiation.
Identifier: GO:2001037
Parent terms: is a positive regulation of skeletal muscle fiber differentiation; is a regulation of tongue muscle cell differentiation
Regulates: positively regulates tongue muscle cell differentiation
